# Rasgef1a

Organism: Mus musculus
Source: miEAA, miRTarBase mature

microRNAs (3):
mmu-miR-17-5p, mmu-miR-19b-3p, mmu-miR-301b-3p
